mosaic variegated aneuploidy syndrome 2
Homo sapiens, GenCC gene-disease validity submissions

Identifier: MONDO:0013582

Genes (1):
- CEP57 (centrosomal protein 57): moderate (autosomal recessive, Ambry Genetics); definitive (autosomal recessive, ClinGen) PMID:14654843 PMID:17803911; strong (autosomal recessive, Labcorp Genetics (formerly Invitae)) PMID:10429359 PMID:10877982; definitive (autosomal recessive, G2P) PMID:12116237 PMID:21552266
